N-formyl peptide receptor activity
Xenopus tropicalis, Gene Ontology annotations

Combining with an N-formyl peptide to initiate a change in cell activity.

Identifier: GO:0004982
Synonyms: Fmet-leu-phe receptor
Parent terms: is a G protein-coupled peptide receptor activity
Aspect: molecular function
Evidence codes: IBA biological aspect of ancestor

Genes annotated directly: enables, IBA (12):
LOC116412268, LOC116412269, LOC116412385, fpr3, LOC100490494, LOC116412382, LOC108648060, LOC100491170, LOC100491504, LOC100489149, LOC108648117, LOC101732071
